Organism: Macaca mulatta
Source: Gene Ontology annotations
Aspect: molecular function
Evidence codes: IEA electronic annotation

Genes annotated directly (1):
- ABCB7 (ATP binding cassette subfamily B member 7): enables, IEA

GO term: ABC-type iron-sulfur cluster transporter activity
Catalysis of the reaction: ATP + H2O + iron-sulfur cluster(in) = ADP + phosphate + iron-sulfur cluster(out).
Identifier: GO:0140481
Synonyms: ATPase-coupled Fe-S cluster transmembrane transporter activity
Parent terms: is a ABC-type transporter activity
